# Viremia

Organism: Homo sapiens
Source: Rat Genome Database disease ontology annotations
Evidence codes: EXP inferred from experiment; IAGP association of genotype and phenotype; IDA direct assay; IEP expression pattern

The presence of viruses in the blood.

Genes annotated directly (5):
- BST2 (bone marrow stromal cell antigen 2): IDA PMID:28381565
- IFNA2 (interferon alpha 2): EXP from CTD PMID:11132533
- IL2RB (interleukin 2 receptor subunit beta): IEP PMID:29307521
- PSMB9 (proteasome 20S subunit beta 9): IAGP from ClinVar PMID:34819510
- TBCE (tubulin folding cofactor E): IAGP from ClinVar PMID:16199547

Identifier: DOID:9008707
Synonyms: Viremias
Parent terms: is a Sepsis; is a viral infectious disease
